Organism: Mus musculus
Source: DIANA-TarBase v9

Targets supported by HITS-CLIP (1):
- Sf3b2 (splicing factor 3b, subunit 2)

microRNA: mmu-miR-6899-5p
